microRNA set: positive regulation of mesenchymal cell proliferation (GO:0002053)
Species: Mus musculus
Database: miEAA, GO Annotations indirect mature

microRNAs (103):
- mmu-let-7b-5p
- mmu-let-7c-5p
- mmu-miR-1192
- mmu-miR-122-5p
- mmu-miR-124-3p
- mmu-miR-124-5p
- mmu-miR-125b-5p
- mmu-miR-126a-3p
- mmu-miR-126a-5p
- mmu-miR-128-3p
- mmu-miR-129-5p
- mmu-miR-136-5p
- mmu-miR-139-5p
- mmu-miR-142a-3p
- mmu-miR-145a-5p
- mmu-miR-146a-5p
- mmu-miR-15a-5p
- mmu-miR-17-5p
- mmu-miR-181a-5p
- mmu-miR-182-5p
- mmu-miR-183-5p
- mmu-miR-185-5p
- mmu-miR-1897-5p
- mmu-miR-190a-5p
- mmu-miR-1912-3p
- mmu-miR-1943-5p
- mmu-miR-1958
- mmu-miR-196a-5p
- mmu-miR-196b-5p
- mmu-miR-19a-3p
- mmu-miR-200a-3p
- mmu-miR-202-3p
- mmu-miR-202-5p
- mmu-miR-203-5p
- mmu-miR-208a-3p
- mmu-miR-208b-3p
- mmu-miR-20a-5p
- mmu-miR-210-3p
- mmu-miR-212-3p
- mmu-miR-216a-5p
- mmu-miR-216b-5p
- mmu-miR-223-3p
- mmu-miR-24-3p
- mmu-miR-26a-5p
- mmu-miR-27a-3p
- mmu-miR-290a-5p
- mmu-miR-292a-5p
- mmu-miR-30e-5p
- mmu-miR-324-3p
- mmu-miR-324-5p
- mmu-miR-326-3p
- mmu-miR-329-3p
- mmu-miR-335-3p
- mmu-miR-338-3p
- mmu-miR-340-5p
- mmu-miR-343
- mmu-miR-344d-3p
- mmu-miR-344e-3p
- mmu-miR-3473a
- mmu-miR-3473c
- mmu-miR-34a-5p
- mmu-miR-34b-5p
- mmu-miR-362-3p
- mmu-miR-369-3p
- mmu-miR-374b-5p
- mmu-miR-410-3p
- mmu-miR-425-5p
- mmu-miR-434-3p
- mmu-miR-449a-5p
- mmu-miR-451a
- mmu-miR-466d-5p
- mmu-miR-466f-3p
- mmu-miR-466h-5p
- mmu-miR-466i-3p
- mmu-miR-466i-5p
- mmu-miR-466j
- mmu-miR-466k
- mmu-miR-466l-3p
- mmu-miR-466l-5p
- mmu-miR-466m-5p
- mmu-miR-466n-5p
- mmu-miR-494-3p
- mmu-miR-495-3p
- mmu-miR-499-5p
- mmu-miR-503-5p
- mmu-miR-5101
- mmu-miR-669a-3-3p
- mmu-miR-669a-3p
- mmu-miR-669f-3p
- mmu-miR-669m-5p
- mmu-miR-669o-3p
- mmu-miR-680
- mmu-miR-690
- mmu-miR-692
- mmu-miR-695
- mmu-miR-709
- mmu-miR-712-5p
- mmu-miR-741-3p
- mmu-miR-758-3p
- mmu-miR-7b-5p
- mmu-miR-882
- mmu-miR-9-5p
- mmu-miR-92a-3p
